Organism: Homo sapiens
Source: GeneSigDB
Tissue: Stomach
Study organism: Human
Platform: Custom cDNA Array
Source paper: PMID 15723654, Table41

Genes (34):
ABCB10, ABCB7, AR, BCR, BMI1, CTDP1, DLC1, E2F1, EGFR, ELMO2, ELN, HCK, KISS1, LPL, LZTS1, MCL1, MET, MUC3A, MYH11, NAT2, NCOA3, NRG1, NTRK1, PCDH15, PCNA,
PRCC, PRKCZ, PYGB, SSX1, TFAP2C, TGFBR3, TGIF2, TNFRSF10B, TP53BP2

Signature: Stomach_Takada05_52genes
Table 4. Differences of copy number alterations between well- and undifferentiated phenotypes Un  undifferentiated; well  well-differentiated.
